malonic aciduria pathway
Homo sapiens, Rat Genome Database Pathway Ontology annotations

A rare inherited metabolic condition due to alterations in the activity of malonyl-CoA decarboxylase.

Identifier: PW:0002289
Synonyms: malonic aciduria disease pathway
Parent terms: is a inborn error of metabolism pathway
Evidence codes: EXP inferred from experiment

Genes annotated directly: EXP from SMPDB (19):
- ACACA (acetyl-CoA carboxylase alpha)
- PCCB (propionyl-CoA carboxylase subunit beta)
- MCEE (methylmalonyl-CoA epimerase)
- DBT (dihydrolipoamide branched chain transacylase E2)
- BCKDHA (branched chain keto acid dehydrogenase E1 subunit alpha)
- ALDH6A1 (aldehyde dehydrogenase 6 family member A1)
- ACSS3 (acyl-CoA synthetase short chain family member 3)
- ECHS1 (enoyl-CoA hydratase, short chain 1)
- ACADM (acyl-CoA dehydrogenase medium chain)
- BCKDHB (branched chain keto acid dehydrogenase E1 subunit beta)
- MMUT (methylmalonyl-CoA mutase)
- MLYCD (malonyl-CoA decarboxylase)
- ABAT (4-aminobutyrate aminotransferase)
- ACSS1 (acyl-CoA synthetase short chain family member 1)
- PCCA (propionyl-CoA carboxylase subunit alpha)
- LDHAL6B (lactate dehydrogenase A like 6B)
- HIBCH (3-hydroxyisobutyryl-CoA hydrolase)
- DLD (dihydrolipoamide dehydrogenase)
- ACAT1 (acetyl-CoA acetyltransferase 1)
